Organism: Homo sapiens
Source: DisGeNET, all sources
Class: Disease or Syndrome

Score 0.1 to 0.3 (8):
TREX1 CSNK2B HLA-DQA1 HLA-DQA2 TRIM39 RPP21 PSORS1C1 TRIM39-RPP21

Score below 0.1, mostly text-mined (31):
- GZMB (granzyme B)
- HMGB1 (high mobility group box 1)
- IFNA1 (interferon alpha 1)
- IFNA13 (interferon alpha 13)
- IL3RA (interleukin 3 receptor subunit alpha)
- TRIM21 (tripartite motif containing 21)
- BCL2 (BCL2 apoptosis regulator)
- C1QA (complement C1q A chain)
- TNFRSF8 (TNF receptor superfamily member 8)
- CCR4 (C-C motif chemokine receptor 4)
- DNASE1 (deoxyribonuclease 1)
- CXCR3 (C-X-C motif chemokine receptor 3)
- HLA-DRB1 (major histocompatibility complex, class II, DR beta 1)
- IFNG (interferon gamma)
- IL2RA (interleukin 2 receptor subunit alpha)
- IL6 (interleukin 6)
- IL10 (interleukin 10)
- IL12B (interleukin 12B)
- IL18 (interleukin 18)
- CCL17 (C-C motif chemokine ligand 17)
- SOAT1 (sterol O-acyltransferase 1)
- RO60 (Ro60, Y RNA binding protein)
- TNF (tumor necrosis factor)
- EIF2B5 (eukaryotic translation initiation factor 2B subunit epsilon)
- CXCL13 (C-X-C motif chemokine ligand 13)
- IL22 (interleukin 22)
- TNFRSF12A (TNF receptor superfamily member 12A)
- RTRAF (RNA transcription, translation and transport factor)
- IFNK (interferon kappa)
- IL21 (interleukin 21)
- VSIR (V-set immunoregulatory receptor)

Disease: Lupus Erythematosus, Cutaneous
UMLS: C0024137
